Organism: Homo sapiens
Source: DSigDB
Evidence: PubChem bioassay activity

Targets (1):
- RAD52 (RAD52 DNA repair protein): AC50_uM 8.43 uM

Compound: MLS002320748
